Organism: Rattus norvegicus
Source: Rat Genome Database disease ontology annotations
Evidence codes: ISO sequence orthology

Genes annotated directly (1):
- Stat4 (signal transducer and activator of transcription 4): ISO from OMIM; ISO from ClinVar PMID:25741868

Disease: disabling pansclerotic morphea
A localized scleroderma that is characterized by the rapid progression of deep cutaneous fibrosis or pansclerosis that involves the subcutaneous adipose tissue and, occasionally, the fascia, muscles, and bone.
Identifier: DOID:0081373
Synonyms: disabling pansclerotic morphea of childhood; juvenile localized scleroderma
Parent terms: is a localized scleroderma
